# Nevus, Epithelioid and Spindle Cell

Organism: Homo sapiens
Source: Rat Genome Database disease ontology annotations
Evidence codes: EXP inferred from experiment

A benign compound nevus occurring most often in children before puberty, composed of spindle and epithelioid cells located mainly in the dermis, sometimes in association with large atypical cells and multinucleate cells, and having a close histopathological resemblance to malignant melanoma. The tumor presents as a smooth to slightly scaly, round to oval, raised, firm papule or nodule, ranging in color from pink-tan to purplish red, often with surface telangiectasia. (Dorland, 27th ed)

Genes annotated directly (1):
- BAP1 (BRCA1 associated deubiquitinase 1): EXP from CTD PMID:25231345

Identifier: DOID:9001326
Synonyms: Spitz Nevus
Parent terms: is a Spindle Cell Nevus
